mir-5701
Homo sapiens, miEAA, miRBase Family precursor

microRNAs (2):
- hsa-mir-5701-1
- hsa-mir-5701-2
